# miR-505-3p.2

Organism: Homo sapiens
Source: TargetScan Human 7.2
Method: predicted from conserved seed matches in 3' UTRs; 8mer sites are usually the strongest, then 7mer-m8 and 7mer-A1

Predicted targets whose best site is 7mer-a1 (129):
ABCA13, ACSL3, AFF3, AGFG1, ANKRD12, ANKRD13C, ANKRD17, AP5M1, APPL1, ARGLU1, ARHGAP35, ARMC8, ARPP19, BCLAF1, BCLAF3, BLOC1S5, BMF, BTBD3, BTG1, C1orf52, CACNA1C, CAPZA1, CASD1, CHD7, CISD1,
CLCN3, CLIP2, CMTM4, CNIH4, CORO1C, CPLX1, CPNE4, CSNK1A1, CTDSPL2, CUL4B, CYP7B1, DCUN1D1, DDA1, DDI2, DLX3, DNAJC27, EIF1AX, EIF3M, ENOSF1, ERCC6L2, ESCO1, ESS2, FCHSD2, G6PC3, GAS7,
GCNT2, GEMIN6, GHR, GID8, GJC1, GSE1, GSPT1, HMG20A, HMGB2, HNRNPUL2, HOXA13, HYCC2, IGSF3, ILF2, INSC, IPO5, KNTC1, KPNA4, KRAS, LEF1, LPGAT1, MELK, MFSD6, MPRIP, MTA1,
NCBP3, NCKAP1, NDFIP1, NLE1, NPAT, NPFFR1, NSUN4, NUFIP2, NUP37, OCIAD1, PCLAF, PGBD1, PGM3, PIPOX, PLCL1, PLXNC1, PPP2R2C, QTMAN, RASA1, RASSF4, RPRD1B, RPS6KA3, SAP30L, SCGB2A1, SCOC,
SGIP1, SH2D4B, SP3, SP8, SPATA13, SPRY1, SRSF7, SSR3, STRN, SUB1, TEX261, THRB, TLR4, TMEM106B, TMEM185B, TMEM65, TPRG1, TRPM7, TSC22D2, TTC9, TUBB, UBE2B, UBN2, VMP1, WAC,
ZBTB10, ZBTB11, ZNF652, ZNF654

Predicted targets whose best site is 7mer-m8 (108):
- CELF1 (CUGBP Elav-like family member 1)
- FOXK2 (forkhead box K2)
- IGLON5 (IgLON family member 5)
- CYP46A1 (cytochrome P450 family 46 subfamily A member 1)
- LOC100288208 (uncharacterized LOC100288208)
- KLB (klotho beta)
- SORD (sorbitol dehydrogenase)
- SLC71A1 (solute carrier family 71 member 1)
- GSKIP (GSK3B interacting protein)
- SELENOI (selenoprotein I)
- NRG3 (neuregulin 3)
- HSPA13 (heat shock protein family A (Hsp70) member 13)
- YIPF4 (Yip1 domain family member 4)
- CCDC144A (coiled-coil domain containing 144A)
- CUL3 (cullin 3)
- HUWE1 (HECT, UBA and WWE domain containing E3 ubiquitin protein ligase 1)
- KATNBL1 (katanin regulatory subunit B1 like 1)
- AKAP2
- DHRS11 (dehydrogenase/reductase 11)
- NEDD4L (NEDD4 like E3 ubiquitin protein ligase)
- SLC7A14 (solute carrier family 7 member 14)
- PTPN5 (protein tyrosine phosphatase non-receptor type 5)
- MAGEL2 (MAGE family member L2)
- H2AZ2 (H2A.Z variant histone 2)
- B4GALT1 (beta-1,4-galactosyltransferase 1)
- GCC1 (GRIP and coiled-coil domain containing 1)
- FYTTD1 (forty-two-three domain containing 1)
- SOCS5 (suppressor of cytokine signaling 5)
- TFAP2B (transcription factor AP-2 beta)
- ARL5A (ARF like GTPase 5A)
- GNAI3 (G protein subunit alpha i3)
- KHDRBS1 (KH RNA binding domain containing, signal transduction associated 1)
- PPM1D (protein phosphatase, Mg2+/Mn2+ dependent 1D)
- HAPSTR1 (HUWE1 associated protein modifying stress responses)
- KLHL9 (kelch like family member 9)
- TPD52 (tumor protein D52)
- GNAL (G protein subunit alpha L)
- DDX3X (DEAD-box helicase 3 X-linked)
- ATP2B2 (ATPase plasma membrane Ca2+ transporting 2)
- UNC13A (unc-13 homolog A)
- CAMK2N2 (calcium/calmodulin dependent protein kinase II inhibitor 2)
- CGGBP1 (CGG triplet repeat binding protein 1)
- RASSF8 (Ras association domain family member 8)
- DMXL1 (Dmx like 1)
- RUNX1 (RUNX family transcription factor 1)
- VKORC1L1 (vitamin K epoxide reductase complex subunit 1L1)
- ZC3H12C (zinc finger CCCH-type containing 12C)
- CYFIP2 (cytoplasmic FMR1 interacting protein 2)
- OTUD5 (OTU deubiquitinase 5)
- ZFHX3 (zinc finger homeobox 3)
- PARP8 (poly(ADP-ribose) polymerase family member 8)
- TM9SF2 (transmembrane 9 superfamily member 2)
- TP53INP2 (tumor protein p53 inducible nuclear protein 2)
- SRGAP2 (SLIT-ROBO Rho GTPase activating protein 2)
- STRIP2 (striatin interacting protein 2)
- ZNF609 (zinc finger protein 609)
- TTBK2 (tau tubulin kinase 2)
- FZD8 (frizzled class receptor 8)
- TAFA5 (TAFA chemokine like family member 5)
- CCDC178 (coiled-coil domain containing 178)
- RPH3AL (rabphilin 3A like (without C2 domains))
- EPHA2 (EPH receptor A2)
- PHKG2 (phosphorylase kinase catalytic subunit gamma 2)
- IRS4 (insulin receptor substrate 4)
- TENT5C (terminal nucleotidyltransferase 5C)
- PTPRJ (protein tyrosine phosphatase receptor type J)
- MBNL1 (muscleblind like splicing regulator 1)
- MAP2K6 (mitogen-activated protein kinase kinase 6)
- SACK1F (scaffolding CK1 anchoring protein F)
- NFE2L1 (NFE2 like bZIP transcription factor 1)
- CNIH1 (cornichon family member 1)
- RETREG2 (reticulophagy regulator family member 2)
- DPYSL3 (dihydropyrimidinase like 3)
- USP47 (ubiquitin specific peptidase 47)
- UQCC1 (ubiquinol-cytochrome c reductase complex assembly factor 1)
- LRATD1 (LRAT domain containing 1)
- PDE4D (phosphodiesterase 4D)
- EIF3A (eukaryotic translation initiation factor 3 subunit A)
- RANBP9 (RAN binding protein 9)
- ATOH8 (atonal bHLH transcription factor 8)
- EPN2 (epsin 2)
- PPARGC1B (PPARG coactivator 1 beta)
- HOXA10-HOXA9 (HOXA10-HOXA9 readthrough)
- ROBO1 (roundabout guidance receptor 1)
- SAMD4A (sterile alpha motif domain containing 4A)
- DHX15 (DEAH-box helicase 15)
- SALL1 (spalt like transcription factor 1)
- CDC27 (cell division cycle 27)
- TSPAN9 (tetraspanin 9)
- CEP44 (centrosomal protein 44)
- ONECUT2 (one cut homeobox 2)
- ALG10B (ALG10 alpha-1,2-glucosyltransferase B)
- SZT2 (SZT2 subunit of KICSTOR complex)
- NCS1 (neuronal calcium sensor 1)
- SLC14A2 (solute carrier family 14 member 2)
- NIPBL (NIPBL cohesin loading factor)
- UBE2R2 (ubiquitin conjugating enzyme E2 R2)
- GGCX (gamma-glutamyl carboxylase)
- ELAVL2 (ELAV like RNA binding protein 2)
- ARPP21 (cAMP regulated phosphoprotein 21)
- WT1 (WT1 transcription factor)
- OLIG2 (oligodendrocyte transcription factor 2)
- SLC4A10 (solute carrier family 4 member 10)
- ITGB6 (integrin subunit beta 6)
- NSG2 (neuronal vesicle trafficking associated 2)
- PALM2AKAP2 (PALM2 and AKAP2 fusion)
- PSME3IP1 (proteasome activator subunit 3 interacting protein 1)
- YTHDF3 (YTH N6-methyladenosine RNA binding protein F3)

Predicted targets whose best site is 8mer (146):
MAPK14, TOGARAM1, PTBP3, TMEM245, KCNJ2, PPP2CA, EHF, DNAAF5, MARCKS, BCL11B, IREB2, WIF1, FZD3, NPTN, SCYL2, TRMT10A, ISCA2, LRATD2, PRRG4, ZNF24, KITLG, ENOX2, SREK1, EMSY, CDK6,
SIRPA, NPBWR1, SMYD1, TMEM263, ADNP, RASAL2, CREBRF, RAB6B, SP4, GDA, UBE2D3, SLC18A2, ARPC5, REST, MMP15, RNPS1, PKP2, LARP4B, SORBS1, SRSF1, SLC25A12, SLC25A3, RNF44, METTL8, KDELR2,
CXCL8, KCNN3, BMPR1A, S1PR2, RP11-17M16.1, XIAP, LIN28A, ZNF207, SENP5, WDR7, TOMM70, TMEM170B, GPBP1, FRMD4A, KGD4, GTF2A1, HNRNPA0, RIC3, RTF1, MSL2, C2orf69, SETD5, APPBP2, POGZ, FIGN,
SLC5A1, ARFIP1, TMIGD3, ZBTB18, CCNL2, TBL1XR1, PGR, NUAK1, CAMK2D, CCDC182, PDPK1, ARHGAP26, TXNL1, MTCL3, PABIR1, CITED2, LIN7C, TNKS2, TMEM35B, TRIM45, RHPN2, POLR2M, SLC17A6, GOSR1, TNIK,
STRN3, GAS1, DAZL, SLITRK3, RUNX2, MAZ, ZIC2, MXD1, ZNF436, TMEM170A, PLXNA1, ZNF536, PPT1, CDC42, MXI1, CCNT1, TCF4, SOBP, MRO, SYNPO2L, NKAP, LYPD6, CUL5, SH3RF1, KIAA0408,
ENAH, ICE2, VEZF1, DLAT, C1orf50, FAM174B, GPR75, HTR7, ELK3, CDCA7, MAFB, LNPEP, OTUD4, PTEN, BMAL1, SLC16A9, ENPP6, RPL36A-HNRNPH2, PURA, UNC80, AC025283.2
